Organism: Drosophila melanogaster
Source: Alliance of Genome Resources disease annotations
Evidence codes: IEA electronic annotation

Associated genes (1):
- RpS26 (Ribosomal protein S26): implicated via orthology, IEA based on RPS26 (Hsa)

Disease: Diamond-Blackfan anemia 10
A Diamond-Blackfan anemia that has material basis in heterozygous mutation in the RPS26 gene on chromosome 12q13.2.
Identifier: DOID:0111888
Synonyms: DBA10; RPS26-RELATED CONDITION; RPS26-related Diamond-Blackfan anemia
Parent terms: is a autosomal dominant disease; is a Diamond-Blackfan anemia
